Organism: Homo sapiens
Source: Enrichr library Rare Diseases GeneRIF Gene Lists
Set type: genes associated with a disease
Resource: https://www.ncbi.nlm.nih.gov/gene/about-generif

Genes (142):
- MTOR (mechanistic target of rapamycin kinase)
- NOTCH1 (notch receptor 1)
- SPP1 (secreted phosphoprotein 1)
- CD274 (CD274 molecule)
- PTEN (phosphatase and tensin homolog)
- MIR146A (microRNA 146a)
- PDCD4 (programmed cell death 4)
- PLAUR (plasminogen activator, urokinase receptor)
- KRAS (KRas proto-oncogene, GTPase)
- XRCC1 (X-ray repair cross complementing 1)
- TGFB1 (transforming growth factor beta 1)
- IL6 (interleukin 6)
- MIR93 (microRNA 93)
- SERPINB3 (serpin family B member 3)
- TIMP3 (TIMP metallopeptidase inhibitor 3)
- SLC1A5 (solute carrier family 1 member 5)
- HIF1A (hypoxia inducible factor 1 subunit alpha)
- PDPN (podoplanin)
- GALR2 (galanin receptor 2)
- POU5F1 (POU class 5 homeobox 1)
- SMARCB1 (SWI/SNF related BAF chromatin remodeling complex subunit B1)
- MIR205 (microRNA 205)
- MIR101-1 (microRNA 101-1)
- IGF1 (insulin like growth factor 1)
- XRCC3 (X-ray repair cross complementing 3)
- MSN (moesin)
- PTGS2 (prostaglandin-endoperoxide synthase 2)
- VEGFA (vascular endothelial growth factor A)
- CDKN2A (cyclin dependent kinase inhibitor 2A)
- EHMT2 (euchromatic histone lysine methyltransferase 2)
- ERBB2 (erb-b2 receptor tyrosine kinase 2)
- MIR21 (microRNA 21)
- PIK3CA (phosphatidylinositol-4,5-bisphosphate 3-kinase catalytic subunit alpha)
- ENG (endoglin)
- ERBB3 (erb-b2 receptor tyrosine kinase 3)
- MIR221 (microRNA 221)
- CAV1 (caveolin 1)
- CTTN (cortactin)
- VEGFC (vascular endothelial growth factor C)
- EPCAM (epithelial cell adhesion molecule)
- S100A8 (S100 calcium binding protein A8)
- EGF (epidermal growth factor)
- ESR2 (estrogen receptor 2)
- MGMT (O-6-methylguanine-DNA methyltransferase)
- MIR101-2 (microRNA 101-2)
- CCR7 (C-C motif chemokine receptor 7)
- MUC1 (mucin 1, cell surface associated)
- CADM1 (cell adhesion molecule 1)
- EGFR (epidermal growth factor receptor)
- RELA (RELA proto-oncogene, NF-kB subunit)
- AKT1 (AKT serine/threonine kinase 1)
- MYC (MYC proto-oncogene, bHLH transcription factor)
- CDKN1A (cyclin dependent kinase inhibitor 1A)
- NFKB1 (nuclear factor kappa B subunit 1)
- FGFR1 (fibroblast growth factor receptor 1)
- IGFBP3 (insulin like growth factor binding protein 3)
- CDH1 (cadherin 1)
- HNRNPK (heterogeneous nuclear ribonucleoprotein K)
- HOXD10 (homeobox D10)
- CYP1A1 (cytochrome P450 family 1 subfamily A member 1)
- MIR124-1 (microRNA 124-1)
- CCND1 (cyclin D1)
- ANO1 (anoctamin 1)
- CTLA4 (cytotoxic T-lymphocyte associated protein 4)
- MMP2 (matrix metallopeptidase 2)
- NLRP3 (NLR family pyrin domain containing 3)
- CXCR4 (C-X-C motif chemokine receptor 4)
- ERCC2 (ERCC excision repair 2, TFIIH core complex helicase subunit)
- CCL2 (C-C motif chemokine ligand 2)
- TLR9 (toll like receptor 9)
- TNFSF10 (TNF superfamily member 10)
- MKI67 (marker of proliferation Ki-67)
- GALR1 (galanin receptor 1)
- HRAS (HRas proto-oncogene, GTPase)
- MIR195 (microRNA 195)
- RUNX3 (RUNX family transcription factor 3)
- MET (MET proto-oncogene, receptor tyrosine kinase)
- NFE2L2 (NFE2 like bZIP transcription factor 2)
- FGFR3 (fibroblast growth factor receptor 3)
- ITGB1 (integrin subunit beta 1)
- LCN2 (lipocalin 2)
- EGR1 (early growth response 1)
- ADAM10 (ADAM metallopeptidase domain 10)
- MIR34A (microRNA 34a)
- S100A4 (S100 calcium binding protein A4)
- VIM (vimentin)
- KRT19 (keratin 19)
- MIR145 (microRNA 145)
- STMN1 (stathmin 1)
- BSG (basigin (Ok blood group))
- MAGEA3 (MAGE family member A3)
- HOTAIR (HOX transcript antisense RNA)
- MIR149 (microRNA 149)
- ERCC1 (ERCC excision repair 1, endonuclease non-catalytic subunit)
- SET (SET nuclear proto-oncogene)
- EZH2 (enhancer of zeste 2 polycomb repressive complex 2 subunit)
- BIRC5 (baculoviral IAP repeat containing 5)
- FOXM1 (forkhead box M1)
- STAT3 (signal transducer and activator of transcription 3)
- PDCD1 (programmed cell death 1)
- CD47 (CD47 molecule)
- PTPRD (protein tyrosine phosphatase receptor type D)
- SOX2 (SRY-box transcription factor 2)
- TP63 (tumor protein p63)
- IGF1R (insulin like growth factor 1 receptor)
- TERT (telomerase reverse transcriptase)
- BCL2 (BCL2 apoptosis regulator)
- BMI1 (BMI1 proto-oncogene, polycomb ring finger)
- KLK6 (kallikrein related peptidase 6)
- HMGA2 (high mobility group AT-hook 2)
- MIR499A (microRNA 499a)
- ALDH1A1 (aldehyde dehydrogenase 1 family member A1)
- MIR155 (microRNA 155)
- MMP9 (matrix metallopeptidase 9)
- AURKA (aurora kinase A)
- SMAD4 (SMAD family member 4)
- CXCL12 (C-X-C motif chemokine ligand 12)
- TLR7 (toll like receptor 7)
- CD44 (CD44 molecule (IN blood group))
- MYO1B (myosin IB)
- PTK2 (protein tyrosine kinase 2)
- ALDH2 (aldehyde dehydrogenase 2 family member)
- CDKN1B (cyclin dependent kinase inhibitor 1B)
- ADH1B (alcohol dehydrogenase 1B (class I), beta polypeptide)
- CRYAB (crystallin alpha B)
- KDM5B (lysine demethylase 5B)
- TNF (tumor necrosis factor)
- TWIST1 (twist family bHLH transcription factor 1)
- CCN4 (cellular communication network factor 4)
- TLR4 (toll like receptor 4)
- FOXP3 (forkhead box P3)
- TACSTD2 (tumor associated calcium signal transducer 2)
- AXL (AXL receptor tyrosine kinase)
- WRAP53 (WD repeat containing antisense to TP53)
- MIR206 (microRNA 206)
- TLR2 (toll like receptor 2)
- SERPINE1 (serpin family E member 1)
- GDF15 (growth differentiation factor 15)
- CTNNB1 (catenin beta 1)
- MIR203A (microRNA 203a)
- TP53 (tumor protein p53)
- MIR375 (microRNA 375)

Set: Squamous cell carcinoma of the head and neck
